Organism: Homo sapiens
Source: Enrichr library PheWeb 2019
Set type: genes mapped to variants associated with a trait
Resource: http://pheweb.sph.umich.edu/

Genes (19):
- CAB39 (calcium binding protein 39)
- CNTN5 (contactin 5)
- DPP6 (dipeptidyl peptidase like 6)
- EMSY (EMSY transcriptional repressor, BRCA2 interacting)
- FAM169BP (family with sequence similarity 169 member B, pseudogene)
- FAM174A (family with sequence similarity 174 member A)
- FGF1 (fibroblast growth factor 1)
- LPA (lipoprotein(a))
- MAP3K10 (mitogen-activated protein kinase kinase kinase 10)
- MYO15B (myosin XVB)
- PGRMC1 (progesterone receptor membrane component 1)
- PLG (plasminogen)
- PRKD1 (protein kinase D1)
- PTPRN2 (protein tyrosine phosphatase receptor type N2)
- RGMB (repulsive guidance molecule BMP co-receptor b)
- SGCZ (sarcoglycan zeta)
- SLC25A43 (solute carrier family 25 member 43)
- SOX2 (SRY-box transcription factor 2)
- TYW1 (tRNA-yW synthesizing protein 1 homolog)

Gene list: Partial epilepsy
